Organism: Mus musculus
Source: Gene Ontology annotations
Aspect: biological process
Evidence codes: IBA biological aspect of ancestor; IDA direct assay; IGI genetic interaction; IMP mutant phenotype

Genes annotated directly (9):
- Dlg4 (discs large MAGUK scaffold protein 4): acts upstream of or within, IDA (occurs in CNS neuron (sensu Vertebrata); occurs in hippocampus) PMID:15603741; IGI with Zdhhc15 (occurs in CNS neuron (sensu Vertebrata); occurs in hippocampus) PMID:15603741
- Picalm (phosphatidylinositol binding clathrin assembly protein): involved in, IMP PMID:22851330
- Rab3a (RAB3A, member RAS oncogene family): acts upstream of or within, IMP (occurs in embryo) PMID:11359932; IMP (occurs in diaphragm) PMID:11359932
- Snapin (SNAP-associated protein): acts upstream of or within, IMP PMID:19217378
- Stxbp1 (syntaxin binding protein 1): acts upstream of or within, IMP (occurs in CNS neuron (sensu Vertebrata); occurs in allocortex marginal layer) PMID:15145078
- Unc13a (unc-13 homolog A): acts upstream of or within, IMP (occurs in glutamatergic neuron; occurs in hippocampus) PMID:10440375
- Zdhhc15 (zinc finger, DHHC domain containing 15): acts upstream of or within, IGI with Dlg4 (occurs in CNS neuron (sensu Vertebrata); occurs in hippocampus) PMID:15603741; IMP (occurs in CNS neuron (sensu Vertebrata); occurs in hippocampus) PMID:15603741 | involved in, IBA
- Zdhhc2 (zinc finger, DHHC domain containing 2): involved in, IBA
- Zdhhc20 (zinc finger, DHHC domain containing 20): involved in, IBA

Further genes annotated to more specific terms (20):
- Atp6ap1 (ATPase, H+ transporting, lysosomal accessory protein 1)
- Atp6ap2 (ATPase, H+ transporting, lysosomal accessory protein 2)
- Atp6v0a1 (ATPase, H+ transporting, lysosomal V0 subunit A1)
- Atp6v0a4 (ATPase, H+ transporting, lysosomal V0 subunit A4)
- Atp6v0c (ATPase, H+ transporting, lysosomal V0 subunit C)
- Atp6v0d1 (ATPase, H+ transporting, lysosomal V0 subunit D1)
- Atp6v0e2 (ATPase, H+ transporting, lysosomal V0 subunit E2)
- Atp6v1a (ATPase, H+ transporting, lysosomal V1 subunit A)
- Atp6v1b1 (ATPase, H+ transporting, lysosomal V1 subunit B1)
- Atp6v1b2 (ATPase, H+ transporting, lysosomal V1 subunit B2)
- Atp6v1c1 (ATPase, H+ transporting, lysosomal V1 subunit C1)
- Atp6v1d (ATPase, H+ transporting, lysosomal V1 subunit D)
- Atp6v1e1 (ATPase, H+ transporting, lysosomal V1 subunit E1)
- Atp6v1f (ATPase, H+ transporting, lysosomal V1 subunit F)
- Atp6v1g1 (ATPase, H+ transporting, lysosomal V1 subunit G1)
- Atp6v1g2 (ATPase, H+ transporting, lysosomal V1 subunit G2)
- Atp6v1g3 (ATPase, H+ transporting, lysosomal V1 subunit G3)
- Atp6v1h (ATPase, H+ transporting, lysosomal V1 subunit H)
- Clcn3 (chloride channel, voltage-sensitive 3)
- Slc17a7 (solute carrier family 17 (sodium-dependent inorganic phosphate cotransporter), member 7)

GO term: synaptic vesicle maturation
Steps required to form an initiated synaptic vesicle into a fully formed and transmissible synaptic vesicle.
Identifier: GO:0016188
Parent terms: is a vesicle organization; is a developmental maturation
Child terms with annotated genes: synaptic vesicle lumen acidification (20)
